# Hereditary persistence of fetal hemoglobin-beta-thalassemia syndrome

Organism: Homo sapiens
Source: Orphanet rare diseases and associated genes

Hereditary persistence of fetal hemoglobin (HPFH) associated with beta-thalassemia is characterized by high hemoglobin (Hb) F levels and an increased number of fetal-Hb-containing-cells.

Associated genes (4):
- HBG2 (hemoglobin subunit gamma 2): disease-causing germline mutation(s), PMID:19050890 PMID:24144231 PMID:25435729
- KLF1 (KLF transcription factor 1): disease-causing germline mutation(s), PMID:20676099
- HBG1 (hemoglobin subunit gamma 1): disease-causing germline mutation(s), PMID:6210198 PMID:24144231
- HBB (hemoglobin subunit beta): disease-causing germline mutation(s), PMID:19050890

Identifier: ORPHA:46532
Parent terms: is a Beta-thalassemia and related disorders
